# Red blood cell (erythrocyte), Peripheral blood, Acute B Lymphoblastic Leukemia

Organism: Homo sapiens
Source: CellMarker 2.0
Tissue: Peripheral blood
Condition: Acute B Lymphoblastic Leukemia

Marker genes (1):
- Ter119: experiment (PMID 30643249)

Cell Ontology: CL:0000232
Papers: PAX5-driven subtypes of B-progenitor acute lymphoblastic leukemia. Nature genetics 2019 (PMID 30643249)
